GO term: forebrain ventricular zone progenitor cell division
Species: Bos taurus
Database: Gene Ontology annotations
Description: The mitotic division of a basal progenitor giving rise to two neurons.
Identifier: GO:0021869
Parent terms: is a cell division; part of cell proliferation in forebrain
Child terms with annotated genes: ventricular zone neuroblast division (1)
Aspect: biological process
Evidence codes: IEA electronic annotation

Genes annotated directly (1):
- DIXDC1 (DIX domain containing 1): involved in, IEA

Further genes annotated to more specific terms (1):
DCT
